# PGM2

Organism: Homo sapiens
Source: miEAA, miRTarBase mature

microRNAs (14):
- hsa-miR-1-3p
- hsa-miR-124-3p
- hsa-miR-3613-3p
- hsa-miR-375-3p
- hsa-miR-5000-5p
- hsa-miR-548ae-3p
- hsa-miR-548ah-3p
- hsa-miR-548aj-3p
- hsa-miR-548am-3p
- hsa-miR-548aq-3p
- hsa-miR-548j-3p
- hsa-miR-548x-3p
- hsa-miR-5582-3p
- hsa-miR-9-3p
